Organism: Mus musculus
Source: Alliance of Genome Resources disease annotations
Evidence codes: IEA electronic annotation

Associated genes (6):
- Il13 (interleukin 13): marker via orthology, IEA based on Il13 (Rno)
- Il17a (interleukin 17A): marker via orthology, IEA based on Il17a (Rno)
- Il4 (interleukin 4): marker via orthology, IEA based on Il4 (Rno)
- Rnase2a (ribonuclease, RNase A family, 2A (liver, eosinophil-derived neurotoxin)): marker via orthology, IEA based on Rnase3 (Rno)
- Tgfb1 (transforming growth factor, beta 1): marker via orthology, IEA based on Tgfb1 (Rno)
- Tnf (tumor necrosis factor): marker via orthology, IEA based on Tnf (Rno)

Disease: adenoid hypertrophy
An upper respiratory tract disease characterized by the unusual growth of the adenoid tonsil; has symptom snoring, has symptom hyponasality, has symptom otitis media with effusion, has symptom mouth breathing.
Identifier: DOID:0060311
Synonyms: adenoidal hypertrophy; enlarged adenoids
Parent terms: is a upper respiratory tract disease
